Organism: Saccharomyces cerevisiae S288C
Source: Saccharomyces Genome Database phenotype annotations

Genes whose perturbation gives this phenotype (373):
- YIL067C: null, homozygous diploid, competitive growth PMID:16738548
- MTO1: null, homozygous diploid, competitive growth PMID:16738548
- APC5: reduction of function, classical genetics PMID:15643069
- ATS1: null, homozygous diploid, competitive growth PMID:16738548
- LSM7: null, homozygous diploid, competitive growth PMID:16738548
- SGF73 (deubiquitination module subunit SGF73): null, homozygous diploid, competitive growth PMID:16738548
- SAP30 (Sap30p): null, homozygous diploid, competitive growth PMID:16738548
- RPS4B: null, homozygous diploid, competitive growth PMID:16738548
- UPA1: null, homozygous diploid, competitive growth PMID:16738548
- SPT4: null, homozygous diploid, competitive growth PMID:16738548
- ERD1: null, homozygous diploid, competitive growth PMID:16738548
- CBC2: null, homozygous diploid, competitive growth PMID:16738548
- PKR1: null, homozygous diploid, competitive growth PMID:16738548
- MSK1: null, homozygous diploid, competitive growth PMID:16738548
- BUD21: null, homozygous diploid, competitive growth PMID:16738548
- IES2: null, homozygous diploid, competitive growth PMID:16738548
- RNR4 (ribonucleotide-diphosphate reductase subunit RNR4): null, classical genetics PMID:9315671
- YDL162C: null, homozygous diploid, competitive growth PMID:16738548
- RPL24A: null, homozygous diploid, competitive growth PMID:16738548
- YBL071C: null, homozygous diploid, competitive growth PMID:16738548
- HMI1: null, homozygous diploid, competitive growth PMID:16738548
- YML009W-B: null, homozygous diploid, competitive growth PMID:16738548
- RPS18B: null, homozygous diploid, competitive growth PMID:16738548
- URK1: null, homozygous diploid, competitive growth PMID:16738548
- CLN3: null, homozygous diploid, competitive growth PMID:16738548
- RPS26B: null, homozygous diploid, competitive growth PMID:16738548
- RPL11B: null, homozygous diploid, competitive growth PMID:16738548
- TPM1: null, homozygous diploid, competitive growth PMID:16738548
- AEP3: null, homozygous diploid, competitive growth PMID:16738548
- SRB2: null, homozygous diploid, competitive growth PMID:16738548
- RPS21A: null, homozygous diploid, competitive growth PMID:16738548
- IKI3: null, homozygous diploid, competitive growth PMID:16738548
- SNF2: null, homozygous diploid, competitive growth PMID:16738548
- UBA4 (Uba4p): null, homozygous diploid, competitive growth PMID:16738548
- SRO9: null, homozygous diploid, competitive growth PMID:16738548
- RPS29A: null, homozygous diploid, competitive growth PMID:16738548
- SRS2: null, homozygous diploid, competitive growth PMID:16738548
- TRM9: null, homozygous diploid, competitive growth PMID:16738548
- RAD50: null, homozygous diploid, competitive growth PMID:16738548
- GPR1: null, homozygous diploid, competitive growth PMID:16738548
- GEP4: null, homozygous diploid, competitive growth PMID:16738548
- DBP3: null, homozygous diploid, competitive growth PMID:16738548
- AIM29: null, homozygous diploid, competitive growth PMID:16738548
- NCS2 (Ncs2p): null, homozygous diploid, competitive growth PMID:16738548
- DSS1: null, homozygous diploid, competitive growth PMID:16738548
- RMR1: null, homozygous diploid, competitive growth PMID:16738548
- MET22: null, homozygous diploid, competitive growth PMID:16738548
- FPS1: null, homozygous diploid, competitive growth PMID:16738548
- MGR2: null, homozygous diploid, competitive growth PMID:16738548
- RRM3: null, homozygous diploid, competitive growth PMID:16738548; null, classical genetics PMID:36350688
- IPL1: conditional, classical genetics, elevated temperature (30°C) PMID:23177738
- SSN8 (cyclin-dependent protein serine/threonine kinase regulator SSN8): null, homozygous diploid, competitive growth PMID:16738548
- ELP6: null, homozygous diploid, competitive growth PMID:16738548
- SWD3: null, homozygous diploid, competitive growth PMID:16738548
- YOR200W: null, homozygous diploid, competitive growth PMID:16738548
- YML122C: null, homozygous diploid, competitive growth PMID:16738548
- TRM7: null, homozygous diploid, competitive growth PMID:16738548
- MYG1: null, homozygous diploid, competitive growth PMID:16738548
- YDL062W: null, homozygous diploid, competitive growth PMID:16738548
- TMA23: null, homozygous diploid, competitive growth PMID:16738548
- RPS30B: null, homozygous diploid, competitive growth PMID:16738548
- PIH1: null, homozygous diploid, competitive growth PMID:16738548
- CYS4: null, homozygous diploid, competitive growth PMID:16738548
- FUM1: null, homozygous diploid, competitive growth PMID:16738548
- RRP8: null, homozygous diploid, competitive growth PMID:16738548
- COX20: null, homozygous diploid, competitive growth PMID:16738548
- TPP1: overexpression, classical genetics PMID:9717239; null, homozygous diploid, competitive growth PMID:16738548
- MSN5: null, homozygous diploid, competitive growth PMID:16738548
- RPS23A: null, homozygous diploid, competitive growth PMID:16738548
- URA7: null, homozygous diploid, competitive growth PMID:16738548
- PEX32: null, homozygous diploid, competitive growth PMID:16738548
- GCN5: null, homozygous diploid, competitive growth PMID:16738548
- YDL118W: null, homozygous diploid, competitive growth PMID:16738548
- RPS28B: null, homozygous diploid, competitive growth PMID:16738548
- SAM1: null, heterozygous diploid PMID:18245329
- YML101C-A: null, homozygous diploid, competitive growth PMID:16738548
- RHO5: null, homozygous diploid, competitive growth PMID:16738548
- GDS1: null, homozygous diploid, competitive growth PMID:16738548
- IST3: null, homozygous diploid, competitive growth PMID:16738548
- YKU80: null, homozygous diploid, competitive growth PMID:16738548
- MSL1: null, homozygous diploid, competitive growth PMID:16738548
- TRM44: null, homozygous diploid, competitive growth PMID:16738548
- CHL1: null, homozygous diploid, competitive growth PMID:16738548
- PMT2: null, homozygous diploid, competitive growth PMID:16738548
- YAL066W: null, heterozygous diploid PMID:18245329
- HPM1: null, homozygous diploid, competitive growth PMID:16738548
- RAD51: null, homozygous diploid, competitive growth PMID:16738548
- TUB1: overexpression, homozygous diploid, an extra copy of TUB1 results in strong benomyl resistance PMID:36719400; overexpression, classical genetics, increased resistance to benomyl PMID:37675603
- MMS1: null, homozygous diploid, competitive growth PMID:16738548
- NOP12: null, homozygous diploid, competitive growth PMID:16738548
- WSS1: null, homozygous diploid, competitive growth PMID:16738548
- RPL6B: null, homozygous diploid, competitive growth PMID:16738548
- SLA1 (cytoskeletal protein-binding protein SLA1): null, homozygous diploid, competitive growth PMID:16738548
- SGS1: null, homozygous diploid, competitive growth PMID:16738548
- KAP123: null, homozygous diploid, competitive growth PMID:16738548
- GEP3: null, homozygous diploid, competitive growth PMID:16738548
- CYK3 (Cyk3p): null, homozygous diploid, competitive growth PMID:16738548
- IMG2: null, homozygous diploid, competitive growth PMID:16738548
- MRX14: null, homozygous diploid, competitive growth PMID:16738548
- NST1: null, homozygous diploid, competitive growth PMID:16738548
- RPS30A: null, homozygous diploid, competitive growth PMID:16738548
- GTF1: null, homozygous diploid, competitive growth PMID:16738548
- SOH1 (mediator complex subunit SOH1): null, homozygous diploid, competitive growth PMID:16738548
- TUB4: activation, classical genetics PMID:11709183
- CCM1: null, homozygous diploid, competitive growth PMID:16738548
- YDL041W: null, homozygous diploid, competitive growth PMID:16738548
- RPL16B: null, homozygous diploid, competitive growth PMID:16738548
- UBC4 (E2 ubiquitin-conjugating protein UBC4): null, homozygous diploid, competitive growth PMID:16738548
- FYV12: null, homozygous diploid, competitive growth PMID:16738548
- RPS17B: null, homozygous diploid, competitive growth PMID:16738548
- RPS16A: null, homozygous diploid, competitive growth PMID:16738548
- OSH3: null, classical genetics PMID:12054531
- ARF1: null, homozygous diploid, competitive growth PMID:16738548
- STU2: reduction of function, classical genetics PMID:36084134
- YMR057C: null, homozygous diploid, competitive growth PMID:16738548
- FET3: null, homozygous diploid, competitive growth PMID:16738548
- RPL24B: null, homozygous diploid, competitive growth PMID:16738548
- TSR3: null, homozygous diploid, competitive growth PMID:16738548
- FYV7: null, homozygous diploid, competitive growth PMID:16738548
- ISR1: null, homozygous diploid, competitive growth PMID:16738548
- MEF1: null, homozygous diploid, competitive growth PMID:16738548
- RPL35B: null, homozygous diploid, competitive growth PMID:16738548
- NUP60: null, homozygous diploid, competitive growth PMID:16738548
- KIN3: null, homozygous diploid, competitive growth PMID:16738548
- RTC6: null, homozygous diploid, competitive growth PMID:16738548
- SWF1: null, homozygous diploid, competitive growth PMID:16738548
- PAT1: null, homozygous diploid, competitive growth PMID:16738548
- HFM1: null, homozygous diploid, competitive growth PMID:16738548
- HER2: null, homozygous diploid, competitive growth PMID:16738548
- RPL15B: null, homozygous diploid, competitive growth PMID:16738548
- RPN10: null, homozygous diploid, competitive growth PMID:16738548
- MRPS12: null, homozygous diploid, competitive growth PMID:16738548
- DIS3: conditional, classical genetics PMID:30724665; reduction of function, classical genetics PMID:30724665
- ANP1: null, homozygous diploid, competitive growth PMID:16738548
- PHO4: null, homozygous diploid, competitive growth PMID:16738548
- ATP4: null, homozygous diploid, competitive growth PMID:16738548
- LSM1: null, homozygous diploid, competitive growth PMID:16738548
- PKH2 (serine/threonine protein kinase PKH2): null, homozygous diploid, competitive growth PMID:16738548
- YML012C-A: null, homozygous diploid, competitive growth PMID:16738548
- ATG14: null, homozygous diploid, competitive growth PMID:16738548
- RLF2: null, homozygous diploid, competitive growth PMID:16738548
- ATP11: null, homozygous diploid, competitive growth PMID:16738548
- MRPL22: null, homozygous diploid, competitive growth PMID:16738548
- DRS2: null, homozygous diploid, competitive growth PMID:16738548
- SKY1: null, homozygous diploid, competitive growth PMID:16738548
- TCM62: null, homozygous diploid, competitive growth PMID:16738548
- YIL060W: null, homozygous diploid, competitive growth PMID:16738548
- MED1: null, homozygous diploid, competitive growth PMID:16738548
- MRP51 (mitochondrial 37S ribosomal protein bS1m MRP51): null, homozygous diploid, competitive growth PMID:16738548
- KTI12: null, homozygous diploid, competitive growth PMID:16738548
- GLN3: null, homozygous diploid, competitive growth PMID:16738548
- CST6: null, classical genetics PMID:11274415
- PUF4 (Puf4p): null, homozygous diploid, competitive growth PMID:16738548
- TED1: null, homozygous diploid, competitive growth PMID:16738548
- RML2: null, homozygous diploid, competitive growth PMID:16738548
- YDR114C: null, homozygous diploid, competitive growth PMID:16738548
- GTR2: null, homozygous diploid, competitive growth PMID:16738548
- YDL068W: null, homozygous diploid, competitive growth PMID:16738548
- SWI6: null, homozygous diploid, competitive growth PMID:16738548
- TDA5: null, homozygous diploid, competitive growth PMID:16738548
- SCO1: null, homozygous diploid, competitive growth PMID:16738548
- RTT101: null, homozygous diploid, competitive growth PMID:16738548
- THP1 (Thp1p): null, homozygous diploid, competitive growth PMID:16738548
- MTC7: null, homozygous diploid, competitive growth PMID:16738548
- DUN1: null, homozygous diploid, competitive growth PMID:16738548
- TUB3: overexpression, classical genetics, increased resistance to benomyl PMID:37675603
- MDM35: null, homozygous diploid, competitive growth PMID:16738548
- MDM34: null, homozygous diploid, competitive growth PMID:16738548
- MAM33: null, homozygous diploid, competitive growth PMID:16738548
- RAD18 (E3 ubiquitin-protein ligase RAD18): null, homozygous diploid, competitive growth PMID:16738548
- YME1 (i-AAA protease YME1): null, homozygous diploid, competitive growth PMID:16738548
- EFT2: null, homozygous diploid, competitive growth PMID:16738548
- ETT1: null, homozygous diploid, competitive growth PMID:16738548
- RPL34A: null, homozygous diploid, competitive growth PMID:16738548
- SKI3: null, homozygous diploid, competitive growth PMID:16738548
- RPL36A: null, homozygous diploid, competitive growth PMID:16738548
- YAL056C-A: null, homozygous diploid, competitive growth PMID:16738548
- CBT1 (Cbt1p): null, homozygous diploid, competitive growth PMID:16738548
- SND3: null, homozygous diploid, competitive growth PMID:16738548
- MSM1: null, homozygous diploid, competitive growth PMID:16738548
- AFG3: null, homozygous diploid, competitive growth PMID:16738548
- VIK1: null, classical genetics PMID:10087265
- YPL102C: null, homozygous diploid, competitive growth PMID:16738548
- YAR068W: overexpression, classical genetics PMID:9717239
- MSC1: null, homozygous diploid, competitive growth PMID:16738548
- MDM30: null, homozygous diploid, competitive growth PMID:16738548
- PHO84: null, homozygous diploid, competitive growth PMID:16738548
- YPL068C: null, homozygous diploid, competitive growth PMID:16738548
- PSY1: null, homozygous diploid, competitive growth PMID:16738548
- GOS1: null, homozygous diploid, competitive growth PMID:16738548
- SNU66: null, homozygous diploid, competitive growth PMID:16738548
- LRS4: null, homozygous diploid, competitive growth PMID:16738548
- POR1: null, homozygous diploid, competitive growth PMID:16738548
- SWM2: null, homozygous diploid, competitive growth PMID:16738548
- YIL054W: null, homozygous diploid, competitive growth PMID:16738548
- RPL37B: null, homozygous diploid, competitive growth PMID:16738548
- MRH4: null, homozygous diploid, competitive growth PMID:16738548
- CAC2 (Cac2p): null, homozygous diploid, competitive growth PMID:16738548
- VPS69: null, homozygous diploid, competitive growth PMID:16738548
- EAF7: null, homozygous diploid, competitive growth PMID:16738548
- BFR1: null, homozygous diploid, competitive growth PMID:16738548
- YIL014C-A: null, homozygous diploid, competitive growth PMID:16738548
- GIM4 (tubulin-binding prefolding complex subunit GIM4): null, homozygous diploid, competitive growth PMID:16738548
- COX15: null, homozygous diploid, competitive growth PMID:16738548
- ECM33: null, homozygous diploid, competitive growth PMID:16738548
- RAD27: null, homozygous diploid, competitive growth PMID:16738548
- HEM25: null, homozygous diploid, competitive growth PMID:16738548
- MRC1: null, homozygous diploid, competitive growth PMID:16738548
- RPL8A (60S ribosomal protein eL8 RPL8A): null, homozygous diploid, competitive growth PMID:16738548
- YMR193C-A: null, homozygous diploid, competitive growth PMID:16738548
- YGL072C: null, homozygous diploid, competitive growth PMID:16738548
- COX14: null, homozygous diploid, competitive growth PMID:16738548
- APM2: null, homozygous diploid, competitive growth PMID:16738548
- SCP160: null, homozygous diploid, competitive growth PMID:16738548
- NUP170: null, classical genetics PMID:12473689; null, homozygous diploid, competitive growth PMID:16738548
- CBS1 (Cbs1p): null, homozygous diploid, competitive growth PMID:16738548
- UAF30: null, homozygous diploid, competitive growth PMID:16738548
- DHH1: null, homozygous diploid, competitive growth PMID:16738548
- YMR099C: null, homozygous diploid, competitive growth PMID:16738548
- RSM7 (mitochondrial 37S ribosomal protein uS7m RSM7): null, homozygous diploid, competitive growth PMID:16738548
- BRR1: null, homozygous diploid, competitive growth PMID:16738548
- SNC2: null, homozygous diploid, competitive growth PMID:16738548
- RPL27A: overexpression, classical genetics PMID:9717239
- SWI4: null, homozygous diploid, competitive growth PMID:16738548
- YLL044W: null, homozygous diploid, competitive growth PMID:16738548
- RTT106: null, homozygous diploid, competitive growth PMID:16738548
- THI6: null, homozygous diploid, competitive growth PMID:16738548
- BFA1 (Bfa1p): overexpression, classical genetics PMID:15147270
- ADO1: null, homozygous diploid, competitive growth PMID:16738548
- YNL226W: null, homozygous diploid, competitive growth PMID:16738548
- SBP1: null, homozygous diploid, competitive growth PMID:16738548
- NCS6: null, homozygous diploid, competitive growth PMID:16738548
- SEN1: unspecified, classical genetics PMID:23141540
- MDM20: null, homozygous diploid, competitive growth PMID:16738548
- NAP1: null, classical genetics PMID:7622567; null, classical genetics PMID:18086883
- ATP12: null, homozygous diploid, competitive growth PMID:16738548
- YLR402W: null, homozygous diploid, competitive growth PMID:16738548
- STU1: reduction of function, classical genetics, increased fitness relative to wt in the presence of microtubule-destabilizing drug benomyl PMID:42461244
- YBR174C: null, homozygous diploid, competitive growth PMID:16738548
- SYO1: null, homozygous diploid, competitive growth PMID:16738548
- SSN2 (Ssn2p): null, homozygous diploid, competitive growth PMID:16738548
- RPL27B: null, homozygous diploid, competitive growth PMID:16738548
- NUP53: null, classical genetics PMID:12473689
- SKI7: null, homozygous diploid, competitive growth PMID:16738548
- SKI8: null, homozygous diploid, competitive growth PMID:16738548
- NPT1: null, homozygous diploid, competitive growth PMID:16738548
- CDC10: null, homozygous diploid, competitive growth PMID:16738548
- REI1 (Rei1p): null, homozygous diploid, competitive growth PMID:16738548
- YMR114C: null, homozygous diploid, competitive growth PMID:16738548
- IRC21: null, homozygous diploid, competitive growth PMID:16738548
- ARX1: null, homozygous diploid, competitive growth PMID:16738548
- RPL33B: null, homozygous diploid, competitive growth PMID:16738548
- PPA2: null, homozygous diploid, competitive growth PMID:16738548
- PIF1: null, homozygous diploid, competitive growth PMID:16738548
- ELP4 (Elongator subunit ELP4): null, homozygous diploid, competitive growth PMID:16738548
- UBR2: null, homozygous diploid, competitive growth PMID:16738548
- ESC1: null, homozygous diploid, competitive growth PMID:16738548
- PET54: null, homozygous diploid, competitive growth PMID:16738548
- SFI1: conditional, classical genetics, permissive temperature (24°C) PMID:17392514
- RPP1B: null, homozygous diploid, competitive growth PMID:16738548
- RPS14A: null, homozygous diploid, competitive growth PMID:16738548
- IXR1: null, homozygous diploid, competitive growth PMID:16738548
- RPL13A: null, homozygous diploid, competitive growth PMID:16738548
- YNL184C: null, homozygous diploid, competitive growth PMID:16738548
- RPS0A: null, homozygous diploid, competitive growth PMID:16738548
- NEW1 (New1p): null, homozygous diploid, competitive growth PMID:16738548
- SPE1: null, heterozygous diploid PMID:18245329
- MRPL24: null, homozygous diploid, competitive growth PMID:16738548
- SEM1: null, homozygous diploid, competitive growth PMID:16738548
- BUB2: null, homozygous diploid, competitive growth PMID:16738548
- MTG1: null, homozygous diploid, competitive growth PMID:16738548
- PRO2: null, homozygous diploid, competitive growth PMID:16738548
- MRPL32: null, homozygous diploid, competitive growth PMID:16738548
- RGA1: null, homozygous diploid, competitive growth PMID:16738548
- ABF2: null, homozygous diploid, competitive growth PMID:16738548
- ATP7: null, homozygous diploid, competitive growth PMID:16738548
- CKA2: null, homozygous diploid, competitive growth PMID:16738548; null, classical genetics PMID:18086883
- TMA17: null, heterozygous diploid PMID:18245329
- CCR4: null, homozygous diploid, competitive growth PMID:16738548
- AAN1: null, homozygous diploid, competitive growth PMID:16738548
- RTT103: null, homozygous diploid, competitive growth PMID:16738548
- PET309: null, homozygous diploid, competitive growth PMID:16738548
- SSK2: reduction of function, systematic mutation set PMID:34663920
- PHM6: null, homozygous diploid, competitive growth PMID:16738548
- SLX9: null, homozygous diploid, competitive growth PMID:16738548
- DEG1: null, homozygous diploid, competitive growth PMID:16738548
- YCR064C: null, homozygous diploid, competitive growth PMID:16738548
- AEP2 (Aep2p): null, homozygous diploid, competitive growth PMID:16738548
- RPL8B: null, homozygous diploid, competitive growth PMID:16738548
- TCO89: null, homozygous diploid, competitive growth PMID:16738548
- MRP21: null, homozygous diploid, competitive growth PMID:16738548
- MUB1: null, homozygous diploid, competitive growth PMID:16738548
- SSN3: null, homozygous diploid, competitive growth PMID:16738548
- EMI2: null, homozygous diploid, competitive growth PMID:16738548
- TOS1: null, homozygous diploid, competitive growth PMID:16738548
- DBR1: null, homozygous diploid, competitive growth PMID:16738548
- SIN4: null, homozygous diploid, competitive growth PMID:16738548
- ELP2: null, homozygous diploid, competitive growth PMID:16738548
- DPH1: null, homozygous diploid, competitive growth PMID:16738548
- MSW1: null, homozygous diploid, competitive growth PMID:16738548
- ICT1: overexpression, classical genetics PMID:9717239
- AEP1: null, homozygous diploid, competitive growth PMID:16738548
- BER1: null, homozygous diploid, competitive growth PMID:16738548
- VAC8: null, homozygous diploid, competitive growth PMID:16738548
- SPF1: null, homozygous diploid, competitive growth PMID:16738548
- COX6: null, homozygous diploid, competitive growth PMID:16738548
- API2: null, homozygous diploid, competitive growth PMID:16738548
- BNI1: null, homozygous diploid, competitive growth PMID:16738548
- AIM10 (putative proline--tRNA ligase AIM10): null, homozygous diploid, competitive growth PMID:16738548
- THI3: null, homozygous diploid, competitive growth PMID:16738548
- STP4: null, homozygous diploid, competitive growth PMID:16738548
- RPS6B: null, homozygous diploid, competitive growth PMID:16738548
- YMR052C-A: null, homozygous diploid, competitive growth PMID:16738548
- RPL9A: null, homozygous diploid, competitive growth PMID:16738548
- ELG1: null, homozygous diploid, competitive growth PMID:16738548
- COG5: null, homozygous diploid, competitive growth PMID:16738548
- NUP157: null, classical genetics PMID:12473689
- ARP8: null, homozygous diploid, competitive growth PMID:16738548
- DAS2: null, homozygous diploid, competitive growth PMID:16738548
- RPS4A: null, homozygous diploid, competitive growth PMID:16738548
- RSM18: null, homozygous diploid, competitive growth PMID:16738548
- RPS21B: null, homozygous diploid, competitive growth PMID:16738548
- YGR064W: null, homozygous diploid, competitive growth PMID:16738548
- ELP3: null, homozygous diploid, competitive growth PMID:16738548
- IRC19 (Irc19p): null, homozygous diploid, competitive growth PMID:16738548
- DPB4: null, homozygous diploid, competitive growth PMID:16738548
- SGF11: null, homozygous diploid, competitive growth PMID:16738548
- CRH1: overexpression, classical genetics PMID:9717239
- YDR442W: null, homozygous diploid, competitive growth PMID:16738548
- CIN8 (kinesin motor protein CIN8): null, homozygous diploid, competitive growth PMID:16738548
- KAP122: null, homozygous diploid, competitive growth PMID:16738548
- PIN2: null, homozygous diploid, competitive growth PMID:16738548
- TUB2: conditional, classical genetics PMID:2998923; unspecified, classical genetics PMID:17030980; reduction of function, classical genetics PMID:30674462
- RRG7: null, homozygous diploid, competitive growth PMID:16738548
- DCC1: null, homozygous diploid, competitive growth PMID:16738548
- BUD14: null, homozygous diploid, competitive growth PMID:16738548
- RPL16A: null, homozygous diploid, competitive growth PMID:16738548
- ASC1 (40S ribosomal protein RACK1 ASC1): null, homozygous diploid, competitive growth PMID:16738548
- EST3: null, homozygous diploid, competitive growth PMID:16738548
- BIM1: null, homozygous diploid, competitive growth PMID:16738548
- MEF2: null, homozygous diploid, competitive growth PMID:16738548
- COQ6: null, homozygous diploid, competitive growth PMID:16738548
- RPS29B (40S ribosomal protein uS14 RPS29B): null, homozygous diploid, competitive growth PMID:16738548
- YOR309C: null, homozygous diploid, competitive growth PMID:16738548
- LYS9: null, homozygous diploid, competitive growth PMID:16738548
- CHD1: null, homozygous diploid, competitive growth PMID:16738548
- YGR219W: null, homozygous diploid, competitive growth PMID:16738548
- RPS25A: null, homozygous diploid, competitive growth PMID:16738548
- MBP1: null, homozygous diploid, competitive growth PMID:16738548
- UMP1 (Ump1p): null, homozygous diploid, competitive growth PMID:16738548
- ASM4: null, classical genetics PMID:12473689; null, homozygous diploid, competitive growth PMID:16738548
- RAD55: null, homozygous diploid, competitive growth PMID:16738548
- JJJ1: null, homozygous diploid, competitive growth PMID:16738548
- PET117: null, homozygous diploid, competitive growth PMID:16738548
- RTR1 (RNA polymerase II subunit B1 CTD phosphatase RTR1): null, homozygous diploid, competitive growth PMID:16738548
- MIG3 (Mig3p): null, homozygous diploid, competitive growth PMID:16738548
- YLR358C: null, homozygous diploid, competitive growth PMID:16738548
- BRE1 (E3 ubiquitin-protein ligase BRE1): null, large-scale survey PMID:10407277; null, homozygous diploid, competitive growth PMID:16738548
- ATP2: null, homozygous diploid, competitive growth PMID:16738548
- UPS1: null, homozygous diploid, competitive growth PMID:16738548
- MRM1: null, homozygous diploid, competitive growth PMID:16738548
- RTF1: null, homozygous diploid, competitive growth PMID:16738548
- BST1: null, homozygous diploid, competitive growth PMID:16738548
- MRP1: null, homozygous diploid, competitive growth PMID:16738548
- PLP1: null, classical genetics, reduced temperature (20°C) PMID:16415341
- RPS11B: null, homozygous diploid, competitive growth PMID:16738548
- MRPL31: null, homozygous diploid, competitive growth PMID:16738548
- RKM1: null, homozygous diploid, competitive growth PMID:16738548
- OST3: null, homozygous diploid, competitive growth PMID:16738548
- RPL12A (60S ribosomal protein uL11 RPL12A): null, homozygous diploid, competitive growth PMID:16738548
- HST3: null, homozygous diploid, competitive growth PMID:16738548
- TOP1: null, homozygous diploid, competitive growth PMID:16738548
- RPS24A (40S ribosomal protein eS24 RPS24A): null, homozygous diploid, competitive growth PMID:16738548

Phenotype: resistance to chemicals: increased (benomyl)
Parent terms: is a resistance to chemicals: increased
